Organism: Xenopus tropicalis
Source: Gene Ontology annotations
Aspect: molecular function
Evidence codes: IEA electronic annotation; ISS sequence or structural similarity

Genes annotated directly (1):
- pter (phosphotriesterase related): enables, ISS; IEA

GO term: N-acetyltaurine hydrolase activity
Catalysis of the reaction: N-acetyltaurine + H2O = acetate + taurine.
Identifier: GO:0141215
Parent terms: is a hydrolase activity, acting on ester bonds
